Organism: Mus musculus
Source: miEAA, miRBase Seed family mature

microRNAs (1):
- mmu-miR-8094

microRNA set: ACUGAAG
